SUV39H2
Homo sapiens, miEAA, miRTarBase mature

microRNAs (11):
hsa-miR-181a-5p, hsa-miR-181b-5p, hsa-miR-181c-5p, hsa-miR-181d-5p, hsa-miR-186-3p, hsa-miR-3156-5p, hsa-miR-4262, hsa-miR-4733-5p, hsa-miR-6768-3p, hsa-miR-885-5p, hsa-miR-95-5p
